# Cramp1l

Organism: Mus musculus
Source: miEAA, miRTarBase mature

microRNAs (11):
- mmu-miR-208b-3p
- mmu-miR-804
- mmu-miR-3089-5p
- mmu-miR-499-5p
- mmu-miR-669b-5p
- mmu-miR-208a-3p
- mmu-miR-1195
- mmu-miR-5101
- mmu-miR-706
- mmu-miR-362-5p
- mmu-miR-665-3p
